Organism: Danio rerio
Source: Alliance of Genome Resources disease annotations
Evidence codes: IEA electronic annotation

Associated genes (2):
- tmprss3a (transmembrane serine protease 3a): implicated via orthology, IEA based on TMPRSS3 (Hsa)
- tmprss3b (transmembrane serine protease 3b): implicated via orthology, IEA based on TMPRSS3 (Hsa)

Disease: autosomal recessive nonsyndromic deafness 8
An autosomal recessive nonsyndromic deafness that has material basis in mutation in the TMPRSS3 gene on chromosome 21q22.
Identifier: DOID:0110527
Synonyms: autosomal recessive deafness 8; AUTOSOMAL RECESSIVE NONSYNDROMIC HEARING LOSS 8; Deafness, Autosomal Recessive 10; Deafness, Autosomal Recessive 8/10; DEAFNESS, CHILDHOOD-ONSET NEUROSENSORY, AUTOSOMAL RECESSIVE 8; DFNB10
Parent terms: is a autosomal recessive nonsyndromic deafness
